Organism: Homo sapiens
Source: CellMarker 2.0
Tissue: Cerebrospinal fluid
Condition: normal

Marker genes (4):
- TREM2 (triggering receptor expressed on myeloid cells 2): review (PMID 34707085)
- APOE (apolipoprotein E): review (PMID 34707085)
- LYVE1 (lymphatic vessel endothelial hyaluronan receptor 1): review (PMID 34707085)
- CX3CR1 (C-X3-C motif chemokine receptor 1): review (PMID 34707085)

Cell type: Microglial cell, Cerebrospinal fluid
Cell Ontology: CL:0000129
Papers: Myeloid cells in COVID-19 microenvironment. Signal transduction and targeted therapy 2021 (PMID 34707085)
